# brainstem development

Organism: Macaca mulatta
Source: Gene Ontology annotations
Aspect: biological process
Evidence codes: IEA electronic annotation

The progression of the brainstem from its formation to the mature structure. The brainstem is the part of the brain that connects the brain with the spinal cord.

Genes annotated directly (2):
- PHOX2B (paired like homeobox 2B): involved in, IEA
- ATF2 (activating transcription factor 2): involved in, IEA

Identifier: GO:0003360
Parent terms: is a animal gross anatomical part developmental process
